Relations of Homo sapiens DDX3X in curated interaction databases, through Pathway Commons (part 2 of 2)

DDX3X interacts with NUPR1 (BioGRID) [PMID 32780723]; NXF1 (IntAct) [PMID 18596238]; OBSL1 (BioGRID) [PMID 24711643]; ODF2 (IntAct/BioGRID) [PMID 26638075]; OGT (BioGRID) [PMID 32994395]; OTUD4 (BioGRID) [PMID 29395067]; PABPC1 (IntAct) [PMID 18596238, 21883093, 22872150]; PABPC4 (BioGRID) [PMID 29395067, 34445801]; PABPN1 (IntAct) [PMID 23986595]; PAGE4 (BioGRID) [PMID 32698014]; PATL1 (BioGRID) [PMID 29395067]; PCBP1 (BioGRID) [PMID 27684187]; PCCB (IntAct) [PMID 22810585]; PCDH7 (BioGRID) [PMID 36762613]; PCID2 (BioGRID) [PMID 26344197]; PCK1 (BioGRID) [PMID 21726808]; PES1 (BioGRID) [PMID 34445801]; PGR (IntAct) [PMID 33846359]; PHB1 (IntAct/BioGRID) [PMID 15047060, 27025967]; PHGDH (IntAct) [PMID 28877994]; PHLPP1 (BioGRID) [PMID 33397691]; PIAS1 (BioGRID) [PMID 34537242]; PICALM (BioGRID) [PMID 34445801]; PIGR (BioGRID) [PMID 34445801]; PIH1D1 (BioGRID) [PMID 28515276].
DDX3X interacts with PIK3R2 (BioGRID) [PMID 19380743]; PIN1 (BioGRID) [PMID 16055720]; PINK1 (BioGRID) [PMID 31300519]; PIP (BioGRID) [PMID 34445801]; PKP1 (BioGRID) [PMID 34445801]; PLEKHA4 (BioGRID) [PMID 31091453]; PLEKHA7 (IntAct) [PMID 28877994]; PML (BioGRID) [PMID 34795231]; POLR2A (BIND/HPRD) [PMID 15899964, 16055720]; POLR2B (HPRD) [PMID 16055720]; POLR2C (HPRD) [PMID 16055720]; POLR2E (HPRD) [PMID 16055720]; POLR2M (HPRD) [PMID 16055720]; POLR3A (HPRD) [PMID 16055720]; POT1 (BioGRID) [PMID 20811636]; PPIA (BioGRID) [PMID 25678563, 34445801]; PPIB (BioGRID) [PMID 34445801]; PPIE (BioGRID) [PMID 27684187]; PPP1CB (IntAct/BioGRID) [PMID 26496610]; PPP1CC (IntAct/BioGRID) [PMID 26496610]; PPP1R15A (IntAct) [PMID 29109149]; PPP2R2B (IntAct) [PMID 19156129]; PPP2R5A (BioGRID) [PMID 35831314]; PPT1 (BioGRID) [PMID 26217791]; PRH1 (BioGRID) [PMID 34445801].
DDX3X interacts with PRH2 (BioGRID) [PMID 34445801]; PRKCZ (BioGRID) [PMID 29491746]; PRKDC (DIP) [PMID 20080577]; PRKN (BioGRID) [PMID 24244333, 32929329, 35256949, 35509820]; PRMT1 (BioGRID) [PMID 34728620]; PRMT5 (BioGRID) [PMID 34445801]; PRMT8 (BioGRID) [PMID 18320585]; PRPF8 (BioGRID/HPRD) [PMID 16055720, 22939629, 28515276]; PRR4 (BioGRID) [PMID 34445801]; PRRC2A (BioGRID) [PMID 29395067]; PRRC2B (BioGRID) [PMID 29395067]; PRRC2C (BioGRID) [PMID 29395067]; PSME4 (BioGRID) [PMID 26344197]; PSPC1 (BioGRID) [PMID 35271311]; PTCHD1 (IntAct) [PMID 36769003]; PUF60 (BioGRID) [PMID 17353931]; PUM1 (BioGRID) [PMID 29395067]; PUS7 (BioGRID) [PMID 26344197]; PYCR2 (BioGRID) [PMID 29395067]; R3HDM1 (BioGRID) [PMID 29395067]; RAB5IF (BioGRID) [PMID 17353931]; RAC1 (BioGRID) [PMID 19961560]; RACK1 (IntAct) [PMID 15047060]; RAD21 (BioGRID) [PMID 22145905]; RAD51C (IntAct) [PMID 17353931].
DDX3X interacts with RALY (BioGRID) [PMID 35831314]; RAN (IntAct) [PMID 15047060]; RAPGEF2 (HPRD) [PMID 16055720]; RARA (BioGRID) [PMID 23402259, 26496610]; RARS1 (BioGRID) [PMID 34445801]; RBBP4 (DIP) [PMID 20080577]; RBBP7 (DIP) [PMID 20080577]; RBL1 (BIND) [PMID 11799066]; RBL2 (BIND) [PMID 11799066, 15525513]; RBM14 (BioGRID) [PMID 34445801]; RBM39 (BioGRID) [PMID 22939629]; RBX1 (BioGRID) [PMID 30349055]; RC3H1 (BioGRID) [PMID 23663784, 29395067, 30209976]; RC3H2 (BioGRID) [PMID 23663784, 30209976]; RECQL4 (BioGRID) [PMID 29229926]; REL (BioGRID/HPRD) [PMID 14743216, 35831314]; RELA (BioGRID/HPRD) [PMID 14743216, 35831314]; RELB (HPRD) [PMID 14743216]; REST (BioGRID) [PMID 27976729]; RIGI (IntAct) [PMID 20127681]; RILPL1 (IntAct) [PMID 22810585]; RIN3 (IntAct/BioGRID) [PMID 32552912]; RIOK1 (BioGRID) [PMID 21081503]; RIPK3 (IntAct) [PMID 14743216]; RNF113A (BioGRID) [PMID 35819319].
DDX3X interacts with RNF125 (BioGRID) [PMID 35710093]; RNF2 (BioGRID) [PMID 24457600]; RNF31 (BioGRID) [PMID 27545878]; RPA1 (BioGRID) [PMID 24332808]; RPA2 (BioGRID) [PMID 24332808]; RPA3 (BioGRID) [PMID 24332808]; RPAP2 (HPRD) [PMID 16055720]; RPAP3 (HPRD) [PMID 16055720]; RPL11 (IntAct) [PMID 15047060]; RPL18 (IntAct) [PMID 15047060]; RPL22 (IntAct) [PMID 15047060]; RPL26 (IntAct) [PMID 22323517]; RPL30 (BioGRID/HPRD) [PMID 14743216, 35831314]; RPL4 (BioGRID) [PMID 34445801, 35831314]; RPL6 (BioGRID/HPRD) [PMID 14743216, 35831314]; RPL7 (IntAct) [PMID 15047060]; RPL7A (IntAct) [PMID 15047060]; RPLP0 (IntAct) [PMID 15047060]; RPLP1 (IntAct) [PMID 15047060]; RPN1 (IntAct) [PMID 28877994]; RPRD1B (IntAct) [PMID 28877994]; RPS10 (IntAct/BioGRID) [PMID 15047060, 35831314]; RPS11 (BioGRID) [PMID 22863883, 22939629]; RPS12 (IntAct/BioGRID) [PMID 15047060, 35831314]; RPS13 (IntAct/HPRD) [PMID 14743216, 15047060].
DDX3X interacts with RPS14 (BioGRID) [PMID 35831314]; RPS15 (BioGRID) [PMID 35831314]; RPS15A (BioGRID) [PMID 35831314]; RPS16 (BioGRID) [PMID 35271311]; RPS17 (BioGRID) [PMID 35831314]; RPS18 (IntAct) [PMID 15047060]; RPS19 (IntAct/BioGRID) [PMID 15047060, 35831314]; RPS2 (BioGRID) [PMID 22863883, 35831314]; RPS20 (BioGRID) [PMID 34079125, 35831314]; RPS21 (BioGRID) [PMID 35831314]; RPS23 (BioGRID) [PMID 22863883, 35831314]; RPS24 (IntAct) [PMID 15047060]; RPS25 (BioGRID) [PMID 35831314]; RPS27 (BioGRID) [PMID 35831314]; RPS27A (BioGRID) [PMID 34445801]; RPS28 (BioGRID) [PMID 35831314]; RPS3 (IntAct/BioGRID) [PMID 22323517, 22863883, 35831314]; RPS3A (IntAct/BioGRID/HPRD) [PMID 15047060, 16055720, 35831314]; RPS4X (IntAct) [PMID 15047060]; RPS5 (BioGRID) [PMID 35831314]; RPS6 (IntAct/BioGRID) [PMID 22323517, 35831314]; RPS6KB2 (BioGRID) [PMID 25324306]; RPS7 (IntAct/BioGRID) [PMID 15047060, 22863883, 35831314]; RPS8 (IntAct) [PMID 15047060]; RPS9 (IntAct/BioGRID) [PMID 15047060, 22863883, 35831314].
DDX3X interacts with RPSA (IntAct/BioGRID) [PMID 15047060, 28877994, 35831314]; RRBP1 (IntAct) [PMID 28877994]; RRP1B (IntAct) [PMID 20926688]; RSPRY1 (IntAct) [PMID 28877994]; RTCB (BioGRID) [PMID 29395067]; RUNX1 (BioGRID) [PMID 28533407]; RUVBL1 (DIP) [PMID 20080577]; RUVBL2 (DIP) [PMID 20080577]; S100A9 (BioGRID) [PMID 34445801]; SAC3D1 (BioGRID) [PMID 26344197]; SAFB (IntAct) [PMID 28877994]; SAP18 (BioGRID) [PMID 17353931]; SAR1A (BioGRID) [PMID 35844135]; SAR1B (BioGRID) [PMID 35844135]; SBSN (BioGRID) [PMID 34445801]; SCGB2A1 (BioGRID) [PMID 34445801]; SDC4 (IntAct) [PMID 28877994]; SEC13 (IntAct) [PMID 28877994]; SEC23A (IntAct) [PMID 28877994]; SEC23B (IntAct) [PMID 28877994]; SEC24C (IntAct) [PMID 28877994]; SECISBP2 (BioGRID) [PMID 29395067]; SEH1L (IntAct) [PMID 28877994]; SEMA7A (IntAct) [PMID 28877994]; SEPHS1 (IntAct) [PMID 28877994].
DDX3X interacts with SEPTIN2 (IntAct) [PMID 28877994]; SEPTIN7 (IntAct) [PMID 28877994]; SERPINB12 (BioGRID) [PMID 34445801]; SERPINH1 (IntAct) [PMID 28877994]; SET (IntAct) [PMID 28877994]; SETD1A (IntAct) [PMID 28877994]; SF1 (IntAct) [PMID 28877994]; SFPQ (IntAct) [PMID 28877994]; SGF29 (IntAct) [PMID 28877994]; SGTA (IntAct) [PMID 28877994]; SH3GL1 (IntAct) [PMID 28877994]; SH3KBP1 (IntAct) [PMID 28877994]; SHKBP1 (IntAct) [PMID 28877994]; SIPA1L3 (IntAct) [PMID 28877994]; SIRT6 (BioGRID) [PMID 34244565]; SKIC8 (BioGRID) [PMID 26344197]; SLBP (IntAct) [PMID 28877994]; SLC1A5 (BioGRID) [PMID 34445801]; SLC25A13 (BioGRID) [PMID 34445801]; SLFN11 (BioGRID) [PMID 33536335]; SMAD3 (BioGRID) [PMID 18729074]; SMARCAD1 (BioGRID) [PMID 21549307]; SMARCC1 (HPRD) [PMID 16055720]; SMG1 (BioGRID) [PMID 29395067]; SMG7 (BioGRID) [PMID 29395067].
DDX3X interacts with SMN1 (IntAct) [PMID 28877994]; SMN2 (IntAct) [PMID 28877994]; SMTN (IntAct) [PMID 28877994]; SNAI1 (BioGRID) [PMID 29331416]; SNCA (BioGRID) [PMID 36634849]; SND1 (BioGRID) [PMID 22863883]; SNORD19B (BioGRID) [PMID 34445801]; SNRNP70 (IntAct/BioGRID) [PMID 28877994, 29802200]; SNRPA (BioGRID) [PMID 35271311]; SNRPC (BioGRID) [PMID 35271311]; SNRPF (BioGRID) [PMID 35271311]; SNW1 (IntAct) [PMID 20467437, 28877994]; SNX9 (IntAct) [PMID 28877994]; SON (BioGRID) [PMID 35831314]; SORBS1 (IntAct) [PMID 28877994]; SORBS2 (IntAct) [PMID 28877994]; SOX2 (BioGRID) [PMID 21280222]; SP1 (BioGRID) [PMID 16818630]; SPINT1 (IntAct) [PMID 28877994]; SPIRE1 (IntAct) [PMID 22810585]; SPOP (BioGRID) [PMID 32905556]; SPTAN1 (IntAct) [PMID 28877994]; SPTBN1 (IntAct) [PMID 22810585, 28877994]; SPTBN2 (IntAct) [PMID 22810585]; SQSTM1 (IntAct/BioGRID) [PMID 28877994, 33545068].
DDX3X interacts with SRC (IntAct) [PMID 28877994]; SREK1 (BioGRID/HPRD) [PMID 14559993]; SRP68 (BioGRID) [PMID 34445801]; SRP72 (BioGRID) [PMID 34445801]; SRPK1 (BioGRID) [PMID 35831314]; SRPK2 (BioGRID) [PMID 26167880]; SRRM2 (IntAct/BioGRID) [PMID 16159877, 28877994]; SRRT (IntAct) [PMID 28877994]; SRSF5 (BioGRID) [PMID 22939629]; SRSF7 (HPRD) [PMID 16055720]; SRSF9 (BioGRID) [PMID 22939629]; SSR1 (IntAct) [PMID 28877994]; SSRP1 (IntAct) [PMID 15047060]; STAU1 (BioGRID) [PMID 23125841, 30948266]; STIP1 (BioGRID) [PMID 33239621]; STK4 (IntAct) [PMID 23386615]; STOML2 (IntAct) [PMID 28877994]; STON2 (IntAct) [PMID 28877994]; STRAP (BioGRID) [PMID 29395067]; SUMO2 (BioGRID) [PMID 19394292, 32786267]; SUN2 (IntAct) [PMID 22555292]; SUZ12 (BioGRID) [PMID 24457600]; SYNCRIP (BioGRID) [PMID 22939629, 26344197, 29395067, 34445801]; TADA2A (BioGRID) [PMID 20508642]; TAF1 (BIND) [PMID 12808131, 15899964].
DDX3X interacts with TAF15 (BioGRID) [PMID 29884807, 35831314]; TARDBP (IntAct/BioGRID) [PMID 20020773, 32814053, 35831314]; TBC1D10B (BioGRID) [PMID 34445801]; TBK1 (IntAct) [PMID 18583960]; TDRD3 (BioGRID) [PMID 18632687, 29395067]; TERF2 (BioGRID) [PMID 20811636]; TET2 (BioGRID) [PMID 29735542]; TFCP2 (BioGRID) [PMID 31501420]; TFF2 (IntAct) [PMID 32814053]; TGFB1 (BioGRID) [PMID 27684187]; TGM1 (BioGRID) [PMID 34445801]; TGM3 (BioGRID) [PMID 34445801]; THRAP3 (HPRD) [PMID 16055720]; THUMPD3 (BioGRID) [PMID 29395067]; TIA1 (IntAct) [PMID 18596238]; TIFAB (IntAct) [PMID 32101751]; TIPARP (BioGRID) [PMID 35439318]; TMPO (BioGRID) [PMID 28902428]; TNF (BioGRID) [PMID 27545878]; TNIP2 (BioGRID/HPRD) [PMID 14743216, 27609421]; TNPO1 (IntAct) [PMID 15047060]; TOB1 (IntAct) [PMID 18377426]; TOP3B (BioGRID) [PMID 29395067, 34709727]; TP53 (BioGRID) [PMID 25144556, 32807901]; TPM2 (BioGRID) [PMID 22939629].
DDX3X interacts with TPR (BioGRID) [PMID 22939629]; TPT1 (IntAct) [PMID 27607350]; TRAF1 (IntAct) [PMID 14743216]; TRAF3 (BioGRID) [PMID 27980081]; TRAF6 (BioGRID) [PMID 17353931, 27507811]; TRAP1 (BioGRID) [PMID 34445801]; TRIM14 (BioGRID) [PMID 29053956]; TRIM23 (BioGRID) [PMID 35844135]; TRIM25 (BioGRID) [PMID 34445801]; TRIM28 (BioGRID) [PMID 29955894]; TRIM31 (BioGRID) [PMID 34650049]; TRIM33 (BioGRID) [PMID 36261009]; TRIM50 (BioGRID) [PMID 28431233]; TRIM58 (BioGRID) [PMID 34954155]; TRIM67 (BioGRID) [PMID 36215168]; TRIP4 (BioGRID) [PMID 27684187, 29395067]; TTLL12 (BioGRID) [PMID 35831314]; TUBA1A (IntAct) [PMID 15047060]; TUBB (IntAct) [PMID 15047060, 22810585]; TUT4 (BioGRID) [PMID 29395067]; TUT7 (BioGRID) [PMID 29395067]; U2AF2 (BioGRID) [PMID 22939629]; UBB (IntAct) [PMID 15047060]; UBL7 (BioGRID) [PMID 26344197]; UBQLN2 (BioGRID) [PMID 30442662].
DDX3X interacts with UCHL3 (BioGRID) [PMID 30559450]; UFL1 (BioGRID) [PMID 32807901]; UHRF1 (BioGRID) [PMID 35831314]; UNG (IntAct) [PMID 22810585]; UPF1 (BioGRID) [PMID 29395067]; URI1 (HPRD) [PMID 16055720]; USE1 (IntAct) [PMID 19369418]; USP10 (BioGRID) [PMID 29395067]; USP11 (BioGRID) [PMID 33567341]; USP14 (BioGRID) [PMID 30425250]; USP15 (BioGRID) [PMID 33378683]; USP7 (BioGRID) [PMID 36243803]; USP9X (BioGRID) [PMID 34606682]; VCAM1 (IntAct/BioGRID) [PMID 19738201, 22623428]; VCL (BIND) [PMID 15163412]; VCP (BioGRID) [PMID 35562734, 36300783]; VDAC1 (IntAct) [PMID 15047060]; VDAC2 (IntAct) [PMID 15047060]; VDAC3 (IntAct) [PMID 15047060]; VHL (BioGRID) [PMID 21942715]; VIM (IntAct) [PMID 15047060]; VIRMA (BioGRID) [PMID 29507755]; VPS33B (BioGRID) [PMID 29778605]; VRK1 (BioGRID) [PMID 28927264]; WBP2 (HPRD) [PMID 16055720].
DDX3X interacts with WBP4 (IntAct/BioGRID) [PMID 16055720]; WDR5 (BioGRID) [PMID 33022573]; WNK1 (IntAct) [PMID 22810585]; WNK2 (IntAct) [PMID 22810585]; WNK3 (IntAct) [PMID 22810585]; WWP2 (BioGRID) [PMID 31048545]; XPO1 (BIND/BioGRID/HPRD) [PMID 15507209, 26673895]; XRCC5 (DIP) [PMID 20080577]; XRCC6 (DIP/BioGRID) [PMID 20080577, 30585729]; YAP1 (BioGRID) [PMID 25796446, 31501420]; YBX1 (IntAct/HPRD) [PMID 15047060, 16055720, 23986595, 24965446]; YTHDF1 (BioGRID) [PMID 29395067]; YTHDF2 (BioGRID) [PMID 29395067]; YTHDF3 (BioGRID) [PMID 29395067]; YWHAG (IntAct/BioGRID) [PMID 36931259]; YWHAH (IntAct/BioGRID) [PMID 36931259]; YWHAQ (BioGRID) [PMID 15161933]; YWHAZ (IntAct) [PMID 15161933]; YY1 (BioGRID) [PMID 22210892]; ZC3H15 (BioGRID) [PMID 35831314]; ZCCHC3 (BioGRID) [PMID 29395067]; ZFYVE21 (BioGRID) [PMID 20890123]; ZNF263 (BioGRID) [PMID 32051553]; ZNF512B (BIND/IntAct/BioGRID) [PMID 15231748]; ZNF598 (BioGRID) [PMID 29395067].
DDX3X interacts with ZNF746 (BioGRID) [PMID 25315684]; ZRANB1 (BioGRID) [PMID 35944360].
DDX3X is in a complex with ACIN1 (CORUM) [PMID 12226669]; ALYREF (CORUM) [PMID 12226669]; AQR (CORUM) [PMID 12226669]; BCAS2 (CORUM) [PMID 12226669]; BUD13 (CORUM) [PMID 12226669]; BUD31 (CORUM) [PMID 12226669]; CACTIN (CORUM) [PMID 12226669]; CD2BP2 (CORUM) [PMID 12226669]; CDC40 (CORUM) [PMID 12226669]; CDC5L (CORUM) [PMID 12226669]; CDK12 (CORUM) [PMID 12226669]; CFAP20 (CORUM) [PMID 12226669]; CHUK (CORUM) [PMID 14743216]; CIRBP (CORUM) [PMID 12226669]; CPSF6 (CORUM) [PMID 12226669]; CRNKL1 (CORUM) [PMID 12226669]; CTNNBL1 (CORUM) [PMID 12226669]; CWC15 (CORUM) [PMID 12226669]; CWC22 (CORUM) [PMID 12226669]; DDX1 (CORUM) [PMID 15531877]; DDX17 (CORUM) [PMID 12226669, 15531877]; DDX23 (CORUM) [PMID 12226669]; DDX39B (CORUM) [PMID 12226669]; DDX41 (CORUM) [PMID 12226669]; DDX46 (CORUM) [PMID 12226669].
DDX3X is in a complex with DDX5 (CORUM) [PMID 12226669, 15531877]; DGCR8 (CORUM) [PMID 15531877]; DHX15 (CORUM) [PMID 12226669, 15531877]; DHX16 (CORUM) [PMID 12226669]; DHX38 (CORUM) [PMID 12226669]; DHX8 (CORUM) [PMID 12226669]; DHX9 (CORUM) [PMID 12226669]; DNAJC8 (CORUM) [PMID 12226669]; DROSHA (CORUM) [PMID 15531877]; EFTUD2 (CORUM) [PMID 12226669]; EIF4A3 (CORUM) [PMID 12226669]; ESS2 (CORUM) [PMID 12226669]; EWSR1 (CORUM) [PMID 15531877]; FUS (CORUM) [PMID 15531877]; GLG1 (CORUM) [PMID 14743216]; GTF2I (CORUM) [PMID 14743216]; HNRNPDL (CORUM) [PMID 15531877]; HNRNPH1 (CORUM) [PMID 15531877]; HNRNPM (CORUM) [PMID 15531877]; HNRNPU (CORUM) [PMID 15531877]; HNRNPUL1 (CORUM) [PMID 15531877]; HTATSF1 (CORUM) [PMID 12226669]; IGF2BP3 (CORUM) [PMID 12226669]; IK (CORUM) [PMID 12226669]; IKBKG (CORUM) [PMID 14743216].
DDX3X is in a complex with ILF2 (CORUM) [PMID 15531877]; ILF3 (CORUM) [PMID 15531877]; ISY1 (CORUM) [PMID 12226669]; LSM2 (CORUM) [PMID 12226669]; LSM3 (CORUM) [PMID 12226669]; LSM4 (CORUM) [PMID 12226669]; LSM6 (CORUM) [PMID 12226669]; LSM7 (CORUM) [PMID 12226669]; LUC7L3 (CORUM) [PMID 12226669]; MAGOH (CORUM) [PMID 12226669]; MAP3K8 (CORUM) [PMID 14743216]; MFAP1 (CORUM) [PMID 12226669]; MOV10 (CORUM) [PMID 12226669]; MTREX (CORUM) [PMID 12226669]; NCBP1 (CORUM) [PMID 12226669]; NCBP2 (CORUM) [PMID 12226669]; NFKB1 (CORUM) [PMID 14743216]; NFKB2 (CORUM) [PMID 14743216]; NFKBIA (CORUM) [PMID 14743216]; NFKBIB (CORUM) [PMID 14743216]; NUDT21 (CORUM) [PMID 12226669]; PABPC1 (CORUM) [PMID 12226669]; PAXBP1 (CORUM) [PMID 12226669]; PLRG1 (CORUM) [PMID 12226669]; PPIE (CORUM) [PMID 12226669].
DDX3X is in a complex with PPIH (CORUM) [PMID 12226669]; PPIL1 (CORUM) [PMID 12226669]; PPIL2 (CORUM) [PMID 12226669]; PPIL3 (CORUM) [PMID 12226669]; PPM1G (CORUM) [PMID 12226669]; PPWD1 (CORUM) [PMID 12226669]; PRP4K (CORUM) [PMID 12226669]; PRPF18 (CORUM) [PMID 12226669]; PRPF19 (CORUM) [PMID 12226669]; PRPF3 (CORUM) [PMID 12226669]; PRPF31 (CORUM) [PMID 12226669]; PRPF4 (CORUM) [PMID 12226669]; PRPF40A (CORUM) [PMID 12226669]; PRPF6 (CORUM) [PMID 12226669]; PRPF8 (CORUM) [PMID 12226669]; PUF60 (CORUM) [PMID 12226669]; RALY (CORUM) [PMID 15531877]; RBM15 (CORUM) [PMID 12226669]; RBM17 (CORUM) [PMID 12226669]; RBM22 (CORUM) [PMID 12226669]; RBM25 (CORUM) [PMID 12226669]; RBM39 (CORUM) [PMID 12226669]; RBM8A (CORUM) [PMID 12226669]; REL (CORUM) [PMID 14743216]; RELA (CORUM) [PMID 14743216].
DDX3X is in a complex with RELB (CORUM) [PMID 14743216]; RNPS1 (CORUM) [PMID 12226669]; RPL30 (CORUM) [PMID 14743216]; RPL6 (CORUM) [PMID 14743216]; RPS13 (CORUM) [PMID 14743216]; SART1 (CORUM) [PMID 12226669]; SF1 (CORUM) [PMID 12226669]; SF3A1 (CORUM) [PMID 12226669]; SF3A2 (CORUM) [PMID 12226669]; SF3A3 (CORUM) [PMID 12226669]; SF3B1 (CORUM) [PMID 12226669]; SF3B2 (CORUM) [PMID 12226669]; SF3B3 (CORUM) [PMID 12226669]; SF3B4 (CORUM) [PMID 12226669]; SF3B6 (CORUM) [PMID 12226669]; SLU7 (CORUM) [PMID 12226669]; SMNDC1 (CORUM) [PMID 12226669]; SMU1 (CORUM) [PMID 12226669]; SNRNP200 (CORUM) [PMID 12226669]; SNRNP27 (CORUM) [PMID 12226669]; SNRNP40 (CORUM) [PMID 12226669]; SNRNP70 (CORUM) [PMID 12226669]; SNRPA (CORUM) [PMID 12226669]; SNRPA1 (CORUM) [PMID 12226669]; SNRPB (CORUM) [PMID 12226669].
DDX3X is in a complex with SNRPB2 (CORUM) [PMID 12226669]; SNRPC (CORUM) [PMID 12226669]; SNRPD1 (CORUM) [PMID 12226669]; SNRPD2 (CORUM) [PMID 12226669]; SNRPD3 (CORUM) [PMID 12226669]; SNRPE (CORUM) [PMID 12226669]; SNRPF (CORUM) [PMID 12226669]; SNRPG (CORUM) [PMID 12226669]; SNU13 (CORUM) [PMID 12226669]; SNW1 (CORUM) [PMID 12226669]; SPEN (CORUM) [PMID 12226669]; SRPK1 (CORUM) [PMID 15531877]; SRRM1 (CORUM) [PMID 12226669]; SRRM2 (CORUM) [PMID 12226669]; SRRT (CORUM) [PMID 12226669]; SRSF1 (CORUM) [PMID 12226669]; SRSF11 (CORUM) [PMID 12226669]; SRSF2 (CORUM) [PMID 12226669]; SRSF3 (CORUM) [PMID 12226669]; SRSF4 (CORUM) [PMID 12226669]; SRSF5 (CORUM) [PMID 12226669]; SRSF6 (CORUM) [PMID 12226669]; SRSF7 (CORUM) [PMID 12226669]; SRSF9 (CORUM) [PMID 12226669]; SYF2 (CORUM) [PMID 12226669].
DDX3X is in a complex with TAF15 (CORUM) [PMID 15531877]; TARDBP (CORUM) [PMID 15531877]; TCERG1 (CORUM) [PMID 12226669]; TFIP11 (CORUM) [PMID 12226669]; THOC1 (CORUM) [PMID 12226669]; THOC2 (CORUM) [PMID 12226669]; THOC3 (CORUM) [PMID 12226669]; THOC5 (CORUM) [PMID 12226669]; THOC6 (CORUM) [PMID 12226669]; THOC7 (CORUM) [PMID 12226669]; TNIP2 (CORUM) [PMID 14743216]; TRA2B (CORUM) [PMID 12226669]; TRIR (CORUM) [PMID 12226669]; TXNL4A (CORUM) [PMID 12226669]; U2AF1 (CORUM) [PMID 12226669]; U2AF2 (CORUM) [PMID 12226669]; U2SURP (CORUM) [PMID 12226669]; USP39 (CORUM) [PMID 12226669]; VIRMA (CORUM) [PMID 12226669]; WBP11 (CORUM) [PMID 12226669]; WTAP (CORUM) [PMID 12226669]; XAB2 (CORUM) [PMID 12226669]; ZNF207 (CORUM) [PMID 12226669].